Clefting disorders (part 2 of 2)
Homo sapiens, PanelApp Australia gene panels (green: diagnostic grade; amber: borderline; red: low evidence)

This panel contains genes associated with syndromic and non-syndromic cleft lip and palate. With thanks to Genomics England PanelApp for the original design of this panel. The panel incorporates the 'Cleft Lip' and 'Cleft Palate' panels developed by VCGS.

Parent terms: is a Dysmorphic and congenital abnormality syndromes

Genes on the panel, continued:
- IFT52: amber, (biallelic; SHORT-RIB THORACIC DYSPLASIA 16 WITH OR WITHOUT POLYDACTYLY; SRTD16)
- SEPTIN9: amber, (monoallelic; HNA; Amyotrophy, hereditary neuralgic, MIM# 162100) PMID:16186812 PMID:19451530
- ZC4H2: green, (x-linked; Wieacker-Wolff syndrome, MIM# 314580) PMID:31206972 PMID:37010288
- ZBTB24: red, (biallelic; Immunodeficiency-centromeric instability-facial anomalies syndrome 2 - MIM#614069) PMID:23486536 PMID:32865561
- PLEKHA7: amber, (monoallelic; Cleft lip and palate) PMID:29805042
- NBN: red, (biallelic; Nijmegen breakage syndrome, 251260; NBS) PMID:3857858 PMID:22373003
- SCARF2: green, (biallelic; VDEGS; VAN DEN ENDE-GUPTA SYNDROME)
- CPLANE2: green, (biallelic; Ciliopathy, MONDO:0005308, CPLANE2-related) PMID:40593758
- RBM8A: red, (biallelic; TAR; THROMBOCYTOPENIA-ABSENT RADIUS SYNDROME)
- RBM10: green, (x-linked; TARP syndrome, MIM# 311900) PMID:20451169 PMID:24259342
- RAB34: green, (biallelic; Orofaciodigital syndrome 20, MIM#620718)
- HOXA2: red, (both monoallelic and biallelic (but biallelic mutations cause a more severe disease form); Ear anomalies and orofacial clefting; Microtia, Hearing Impairment, and Cleft Palate) PMID:18394579 PMID:23775976
- EDNRA: green, (monoallelic; Mandibulofacial dysostosis with alopecia, MIM# 616367) PMID:25772936 PMID:27671791
- B3GLCT: green, (biallelic; PETERS-PLUS SYNDROME)
- BPNT2: green, (biallelic; Chondrodysplasia with joint dislocations, GPAPP type, 614078 (includes cleft palate)) PMID:22887726 PMID:21549340
- DYNC2I1: amber, (biallelic; SRTD8; SHORT-RIB THORACIC DYSPLASIA 8 WITH OR WITHOUT POLYDACTYLY)
- CRELD1: amber, (biallelic; Jeffries-Lakhani neurodevelopmental syndrome, MIM# 620771) PMID:37947183
- MED12: green, (x-linked; Opitz-Kaveggia syndrome, 305450; Lujan-Fryns syndrome,  309520) PMID:12784307 PMID:33244166
- ARHGEF38: amber, (monoallelic; Cleft lip/palate MONDO:0016044, ARHGEF38-related) PMID:36493769
- KDM1A: green, (monoallelic; Cleft palate,psychomotor retardation,distinctive facial features, 616728) PMID:23020937 PMID:24838796
- ASXL1: green, (monoallelic; BOPS; BOHRING-OPITZ SYNDROME)
- GRHL3: green, (monoallelic; Van der Woude syndrome 2 MIM#606713) PMID:24360809 PMID:29500247
- TGFBR2: green, (monoallelic; Loeys-Dietz syndrome; Loeys-Dietz syndrome 2, 610168) PMID:12975342 PMID:15731757
- CHSY1: red, (biallelic; Temtamy preaxial brachydactyly syndrome, 605282; TPBS) PMID:15365460
- PPP1R13L: green, (biallelic; Arrhythmogenic cardiomyopathy with or without ectodermal abnormalities, MIM#620519) PMID:32666529 PMID:28864777
- TUBB: green, (monoallelic; CSCSC1; SKIN CREASES, CONGENITAL SYMMETRIC CIRCUMFERENTIAL, 1)
- RIC1: green, (monoallelic; Cleft lip/palate MONDO:0016044, RIC1-related) PMID:36493769
- CHD7: green, (monoallelic; CHARGE SYNDROME)
- KIAA0586: green, (biallelic; SRTD14; SHORT-RIB THORACIC DYSPLASIA 14 WITH POLYDACTYLY)
- MED13L: amber, (monoallelic; Mental retardation and distinctive facial features with or without cardiac defects, 616789; Cleft palate) PMID:25712080 PMID:25137640
- PTDSS1: red, (monoallelic; broad prominent forehead; delayed closure of the fontanelles) PMID:25363158 PMID:15194948
- POLR1C: green, (biallelic; TREACHER COLLINS SYNDROME 3; TCS3)
- KIF22: red, (monoallelic; SEMDJL2; Spondyloepimetaphyseal dysplasia with joint laxity, type 2, 603546) PMID:22653704
- GATA6: red, (unknown; CTHM; CONOTRUNCAL HEART MALFORMATIONS) PMID:27391658
- TFAP2A (transcription factor AP-2 alpha): green, (monoallelic; BRANCHIOOCULOFACIAL SYNDROME; BOFS) PMID:10767004
- MASP1: green, (biallelic; 3MC syndrome 1, MIM# 257920; MONDO:0009770) PMID:26789649 PMID:21258343
- INTS13 (integrator complex subunit 13): green, (biallelic; Oral-facial-digital syndrome, MONDO:0015375, INTS13-related)
- COL9A3: amber, (biallelic; Stickler syndrome, type VI, MIM# 620022) PMID:24273071 PMID:30450842
- EIF3F (eukaryotic translation initiation factor 3 subunit F): green, (biallelic; EIF3F-related neurodevelopmental disorder; Mental retardation, autosomal recessive 67, MIM#	618295)
- USP9X (ubiquitin specific peptidase 9 X-linked): green, (x-linked; Intellectual developmental disorder 99 MIM#300919; syndromic, female-restricted Intellectual developmental disorder 99 MIM#300968) PMID:26833328
- SMAD4: green, (monoallelic; MYHRE SYNDROME; MYHRS)
- CHRNG: green, (biallelic; PTERYGIUM SYNDROME, MULTIPLE, LETHAL TYPE; MULTIPLE PTERYGIUM SYNDROME, NONLETHAL TYPE) PMID:16826520 PMID:22167768
- BUB1B: amber, (biallelic; MVA1; MOSAIC VARIEGATED ANEUPLOIDY SYNDROME 1)
- SMG9: amber, (biallelic; HBMS; HEART AND BRAIN MALFORMATION SYNDROME) PMID:27018474
- ZMPSTE24: amber, (biallelic; RESTRICTIVE DERMOPATHY, LETHAL)
- SMAD2: red, (monoallelic; Loeys-Dietz syndrome) PMID:29967133 PMID:29392890
- ROR2 (ROR family WNT receptor 2): green, (biallelic; ROBINOW SYNDROME, AUTOSOMAL RECESSIVE; RRS)
- GLI2: green, (monoallelic; Culler-Jones syndrome, OMIM:615849; Holoprosencephaly 9, OMIM:610829) PMID:24744436 PMID:37010288
- FAM20C: green, (biallelic; Raine syndrome, 259775) PMID:2194867118000911 PMID:2614802
- COL2A1: green, (monoallelic; STL1; Stickler syndrome (cleft palate,micrognathia,vireo-retinal anomalies, severe myopia, joint problems, hearing loss)) PMID:16752401 PMID:17721977
- EPG5: green, (biallelic; Vici syndrome, 242840) PMID:23222957 PMID:26927810
- CKAP2L: red, (biallelic; Filippi syndrome, 272440) PMID:12416644 PMID:15365457
- ARID1A: amber, (monoallelic; Coffin-Siris syndrome 2 (MIM#614607)) PMID:25168959 PMID:37010288
- RPS28: green, (monoallelic; Diamond Blackfan anaemia 15 with mandibulofacial dysostosis, MIM# 606164; Cleft palate) PMID:24942156 PMID:40135709
- SHROOM3: amber, (biallelic; Anencephaly; cleft lip and palate) PMID:32621286
- IGF2: green, (monoallelic; Silver-Russell syndrome 3 MIM#616489)
- KMT2D: green, (monoallelic; Kabuki syndrome 1, 147920) PMID:22126750 PMID:20711175
- STAG2 (STAG2 cohesin complex component): green, (x-linked; Mullegama-Klein-Martinez syndrome, MIM#301022) PMID:28296084 PMID:29263825
- DVL3: green, (monoallelic; Robinow syndrome, autosomal dominant 3, 616894) PMID:26924530 PMID:29575616
- GLI3: green, (monoallelic; Pallister-Hall syndrome, 146510) PMID:15739154 PMID:24736735
- GMNN: red, (monoallelic; Meier-Gorlin syndrome 6, 616835) PMID:26637980
- SMARCB1: amber, (monoallelic; Coffin-Siris syndrome 3, OMIM:614608) PMID:25168959 PMID:37010288
- RARB: amber, (biallelic; MICROPHTHALMIA, SYNDROMIC 12; MCOPS12)
- PHGDH: amber, (biallelic; NEU-LAXOVA SYNDROME 1; NLS1) PMID:25152457 PMID:24836451
- MBTPS2: green, (x-linked; IFAP syndrome with or without BRESHECK syndrome MONDO:0100213)
- CILK1: green, (biallelic; ECO; Endocrine-cerebroosteodysplasia, 612651 (includes cleft lip, cleft palate)) PMID:19185282 PMID:27069622
- RIPK4: green, (biallelic; Popliteal pterygium syndrome, Bartsocas-Papas type 1, MIM# 263650) PMID:22197489
- STXBP1: red, (monoallelic; EIEE4; EPILEPTIC ENCEPHALOPATHY, EARLY INFANTILE, 4)
- CCN2: amber, (biallelic; Kyphomelic dysplasia, OMIM:211350; kyphomelic dysplasia, MONDO:0008881) PMID:39506047 PMID:39414788
- TBX15: green, (both monoallelic and biallelic; Pelviscapular dysplasia (Cousin syndrome), MONDO:0009845; Cleft palate, MONDO:0016064, TBX15-related) PMID:19068278 PMID:24039145
- FAM111A: red, (monoallelic; 602361; Gracile bone dysplasia) PMID:23684011 PMID:16086393
- CDH1 (cadherin 1): green, (monoallelic; Blepharocheilodontic syndrome 1, MIM# 119580) PMID:27566442 PMID:28301459
- TBX2: red, (monoallelic; Vertebral anomalies and variable endocrine and T-cell dysfunction, MIM#	618223) PMID:29726930
- ALX1: green, (biallelic; Frontonasal dysplasia 3, MIM#613456; severe facial clefting) PMID:26610632 PMID:20451171
- MEOX1: amber, (biallelic; KLIPPEL-FEIL SYNDROME 2, AUTOSOMAL RECESSIVE; KFS2) PMID:23290072 PMID:24073994
- TP63: green, (monoallelic; TP63-related ectodermal dysplasia spectrum with limb and orofacial malformations, MONDO:1040001)
- GJA1: green, (monoallelic; Oculodentodigital dysplasia,164200; ODDD) PMID:1057461 PMID:12457340
- B4GALT7: amber, (biallelic; Ehlers-Danlos syndrome, spondylodysplastic type, 1, MIM# 130070) PMID:24755949
- GDF1: red, (unknown; CTHM; CONOTRUNCAL HEART MALFORMATIONS) PMID:16564040
- FGD1: green, (x-linked; Aarskog-Scott syndrome, X-linked, MONDO:0010589) PMID:7954831 PMID:20082460
- FST: red, (monoallelic; orofacial clefting)
- PTCH1: green, (monoallelic; HPE7; BCNS, HOLOPROSENCEPHALY 7)
- WNT5A: green, (monoallelic; DRS1; ROBINOW SYNDROME, AUTOSOMAL DOMINANT 1)
- PORCN: green, (x-linked; Focal dermal hypoplasia, MIM# 305600) PMID:12071796 PMID:21484999
- DYNC2LI1: green, (biallelic; SHORT-RIB THORACIC DYSPLASIA 15 WITH POLYDACTYLY; SRTD15)
- FOXE1: green, (biallelic; Bamforth-Lazarus syndrome, OMIM #241850) PMID:9697705 PMID:12165566
- FTO: amber, (biallelic; Growth retardation, developmental delay, facial dysmorphism, 612938; Lethal polymalformative syndrome, Boissel type) PMID:26378117 PMID:19559399
- HDAC8: green, (x-linked; CDLS5; CORNELIA DE LANGE SYNDROME 5)
- PGAP3: green, (biallelic; Hyperphosphatasia with impaired intellectual development syndrome 4, OMIM:615716) PMID:28390064 PMID:37010288
- EYA1: green, (monoallelic; BOR1; BRANCHIOOTORENAL SYNDROME 1)
- ACBD5: red, (biallelic; Retinal dystrophy with leukodystrophy, MIM# 618863; Cleft palate) PMID:27799409 PMID:23105016
- AXIN2: amber, (monoallelic; Oligodontia-colorectal cancer syndrome (MIM#608615)) PMID:42429102
- ZSWIM6: green, (monoallelic; AFND; ACROMELIC FRONTONASAL DYSOSTOSIS) PMID:25105228
- ZIC2: green, (monoallelic; HOLOPROSENCEPHALY 5; HPE5) PMID:19955556
- ARHGAP29: green, (monoallelic; Clefting disorder, MONDO:0000358, ARHGAP29-related) PMID:23008150 PMID:27369588
- TGFB3: green, (monoallelic; LDS5; LOEYS-DIETZ SYNDROME 5)
- ARID1B (AT-rich interaction domain 1B): amber, (monoallelic; Coffin-Siris syndrome 1, OMIM:135900) PMID:30349098 PMID:37010288
- IFT80: green, (biallelic; SHORT-RIB THORACIC DYSPLASIA 2 WITH OR WITHOUT POLYDACTYLY; SRTD2)
- SMARCA4: green, (monoallelic; Coffin-Siris syndrome 4, MIM# 614609) PMID:25168959 PMID:37010288
- MED25: amber, (biallelic; BASEL-VANAGAITE-SMIRIN-YOSEF SYNDROME; BVSYS) PMID:25792360
- TMCO1: green, (biallelic; CRANIOFACIAL DYSMORPHISM, SKELETAL ANOMALIES, AND MENTAL RETARDATION SYNDROME; CFSMR)
- ACTG1: green, (monoallelic; Baraitser-Winter syndrome 2, MIM# 614583) PMID:22366783
- IFT140: green, (biallelic; SHORT-RIB THORACIC DYSPLASIA 9 WITH OR WITHOUT POLYDACTYLY; SRTD9)
- ANKRD11: green, (monoallelic; KBG syndrome, MIM# 148050) PMID:25838844 PMID:2705097
- PLEKHA5: amber, (monoallelic; Cleft lip and palate) PMID:29805042
- C2CD3: green, (biallelic; OFD14; OROFACIODIGITAL SYNDROME XIV)
- MEIS2: green, (monoallelic; intellectual disability; cardiac defects) PMID:25712757 PMID:27225850
- VAX1: red, (biallelic; MCOPS11; MICROPHTHALMIA, SYNDROMIC 11) PMID:22095910
- DDX59: amber, (biallelic; OROFACIODIGITAL SYNDROME V; OFD5)
- TOGARAM1: red, (biallelic; Cleft of the lip and palate; Microphthalmia) PMID:32747439
- AMOTL1: green, (monoallelic; Craniofaciocardiohepatic syndrome, MIM# 621192) PMID:33026150 PMID:36751037
- TRAPPC9: green, (biallelic; MENTAL RETARDATION, AUTOSOMAL RECESSIVE 13; MRT13) PMID:20004764
- SMS: green, (x-linked; Intellectual developmental disorder, X-linked syndromic, Snyder-Robinson type, MIM# 309583; Syndromic X-linked intellectual disability Snyder type, MONDO:001066) PMID:30237987 PMID:34177437
- MSX1: green, (monoallelic; Tooth agenesis, selective, 1, with or without orofacial cleft, 106600; Orofacial cleft 5, 608874) PMID:16498076 PMID:10742093
- DYNC2H1 (dynein cytoplasmic 2 heavy chain 1): green, (biallelic; SHORT-RIB THORACIC DYSPLASIA 3 WITH OR WITHOUT POLYDACTYLY; SRTD3)
- SMC1A: green, (x-linked; CDLS2; CORNELIA DE LANGE SYNDROME 2)
- DVL1: green, (monoallelic; DRS2; ROBINOW SYNDROME, AUTOSOMAL DOMINANT 2)
- DLX4: red, (monoallelic; Orofacial cleft 15, MIM# 616788) PMID:25954033 PMID:29738288
- CASK: red, (unknown; MENTAL RETARDATION AND MICROCEPHALY WITH PONTINE AND CEREBELLAR HYPOPLASIA; MICPCH)
- GRIP1: red, (monoallelic; Fraser syndrome, 219000) PMID:22510445 PMID:16894541
- RSPO2: green, (biallelic; Tetraamelia syndrome 2, MIM# 618021; Cleft lip and palate) PMID:29769720 PMID:32457899
- METTL23: red, (biallelic; Mental retardation, autosomal recessive 44,  615942; MRT44) PMID:24501276
- TGDS (TDP-glucose 4,6-dehydratase): green, (biallelic; CATEL-MANZKE SYNDROME; Cleft palate) PMID:25480037
- COLEC10: green, (biallelic; 3MC SYNDROME 3; 3MC3) PMID:21258343
- STIL: red, (biallelic; MICROCEPHALY 7, PRIMARY, AUTOSOMAL RECESSIVE; MCPH7)
- CREBBP: green, (monoallelic; Menke-Hennekam syndrome 1, MIM# 618332) PMID:35626936
- GATA3: amber, (monoallelic; HDR syndrome; Barakat syndrome) PMID:10935639 PMID:11389161
- DIS3L2: red, (biallelic; Perlman syndrome, 267000) PMID:23486540 PMID:22306653
- DOCK6: green, (biallelic; ADAMS-OLIVER SYNDROME)
- ZNF3: red, (biallelic; Hydrocephalus; cleft palate) PMID:32732226
- ZIC3: green, (x-linked; VACTERL ASSOCIATION, X-LINKED, WITH OR WITHOUT HYDROCEPHALUS; VACTERLX)
- RPS19: red, (monoallelic; DBA1; DIAMOND-BLACKFAN ANEMIA 1)
- DHCR7: green, (biallelic; SMITH-LEMLI-OPITZ SYNDROME; SLOS)
- MKS1: green, (biallelic; Meckel syndrome 1, 249000; Meckel-Gruber Syndrome (MGS)) PMID:24643152 PMID:26037304
- MYCN: red, (monoallelic; cleft lip with or without cleft palate, MONDO:0016034) PMID:34590686
- FGFR2: green, (monoallelic; APERT SYNDROME)
- WDR19 (WD repeat domain 19): amber, (biallelic; SRTD5; SHORT-RIB THORACIC DYSPLASIA 5 WITH OR WITHOUT POLYDACTYLY)
- PIGL: red, (biallelic; CHIME; COLOBOMA, CONGENITAL HEART DISEASE, ICHTHYOSIFORM DERMATOSIS, MENTAL RETARDATION, AND EAR ANOMALIES SYNDROME) PMID:28371479
- NOTCH1: green, (monoallelic; ADAMS-OLIVER SYNDROME)
- HYLS1: green, (biallelic; Hydrolethalus syndrome, 236680 (includes Cleft palate, Lateral or midline cleft lip, Lower lip cleft)) PMID:3296755 PMID:22029171
- TGFB2: red, (monoallelic; Loeys-Dietz syndrome 4, 614816) PMID:29392890
- SCUBE3 (signal peptide, CUB domain and EGF like domain containing 3): amber, (biallelic; Short stature, facial dysmorphism, and skeletal anomalies with or without cardiac anomalies, MIM# 619184) PMID:33308444
- PQBP1: red, (x-linked; Renpenning syndrome, 309500) PMID:7943045
- SNRPB (small nuclear ribonucleoprotein polypeptides B and B1): green, (monoallelic; CEREBROCOSTOMANDIBULAR SYNDROME; CCMS) PMID:25047197
- SEC23A: amber, (biallelic; CLSD; CRANIOLENTICULOSUTURAL DYSPLASIA)
- RPL11: amber, (monoallelic; Diamond-Blackfan anemia 7, MIM# 612562; Cleft palate)
- TCOF1 (treacle ribosome biogenesis factor 1): green, (monoallelic; TREACHER COLLINS SYNDROME 1; TCS1)
- NIPBL (NIPBL cohesin loading factor): green, (monoallelic; CDLS1; CORNELIA DE LANGE SYNDROME 1)
- KAT6B: green, (monoallelic; Genitopatellar syndrome, OMIM:606170; SBBYSS syndrome, OMIM:603736) PMID:20182757 PMID:27031267
- HYAL2: green, (biallelic; Muggenthaler-Chowdhury-Chioza syndrome, MIM# 621063) PMID:28081210 PMID:23172227
- LMNA: amber, (biallelic; RESTRICTIVE DERMOPATHY, LETHAL)
- GDF11: green, (monoallelic; Vertebral hypersegmentation and orofacial anomalies (VHO), MIM#619122) PMID:31215115 PMID:34113007
- EDN1: amber, (biallelic; Auriculocondylar syndrome 3, MIM# 615706; Cleft palate) PMID:23315542 PMID:23913798
- PHF8: green, (x-linked; Mental retardation syndrome, X-linked, Siderius type, 300263) PMID:17661819
- TBX1: green, (monoallelic; Velocardiofacial syndrome, MIM# 192430; Cleft palate) PMID:29500247
- MID1: green, (x-linked; OPITZ GBBB SYNDROME, TYPE I; GBBB1)
- KANSL1 (KAT8 regulatory NSL complex subunit 1): red, (monoallelic; KDVS; Koolen-De Vries syndrome, 610443) PMID:20301783 PMID:22544363
